Compound: NSC7908
Species: Homo sapiens
Database: Probes & Drugs

Targets (9):
- ALDH1A1 (aldehyde dehydrogenase 1 family member A1): biochemical pActivity 4.7
- ALOX15 (arachidonate 15-lipoxygenase): biochemical pActivity 4.4
- CYP3A4 (cytochrome P450 family 3 subfamily A member 4): biochemical pActivity 4.8
- FFP: biochemical pActivity 4.1
- FTL (ferritin light chain): biochemical pActivity 4.55
- HSD17B10 (hydroxysteroid 17-beta dehydrogenase 10): biochemical pActivity 4.6
- KDM4E (lysine demethylase 4E): biochemical pActivity 4.6
- MAPT (microtubule associated protein tau): biochemical pActivity 4.78
- RORC (RAR related orphan receptor C): biochemical pActivity 5.2
